microRNA set: WP683 Leptin and adiponectin
Species: Mus musculus
Database: miEAA, miRWalk Pathways mature

microRNAs (10):
- mmu-let-7b-5p
- mmu-miR-124-3p
- mmu-miR-149-5p
- mmu-miR-26a-5p
- mmu-miR-340-5p
- mmu-miR-34b-5p
- mmu-miR-362-5p
- mmu-miR-375-3p
- mmu-miR-425-5p
- mmu-miR-7b-5p
